Organism: Homo sapiens
Source: ChEA3 tissue library, adipose
Content: genes co-expressed with the factor in samples of this tissue

Co-expressed genes (300):
BDP1, ZNF141, ZNF292, ATAD2B, ZNF808, DDHD1, TTC21B, USF3, ZNF626, MCM9, MCPH1, XRN1, CPLANE1, HELZ, SHPRH, PUS7L, BRWD1, CLASP2, ZNF782, CHD9, GPATCH2L, ZNF587B, ZNF737, THAP6, PHF3,
BAZ2B, INO80D, ZNF264, CEP350, ZNF780B, TOGARAM1, ZNF91, SCAI, KANSL1L, ZNF280D, VPS13A, ZNF81, ZBTB37, RIF1, CAPS2, ALMS1, ZNF714, ZNF611, PRDM5, VPS13C, DMXL1, SCAF11, SETX, BRAF, KDM5A,
ZNF429, ZNF776, NPAT, SMG1, TUT4, BLTP1, ZNF493, ZNF587, MED13, SPG11, AKAP9, PCM1, UTRN, POLK, ERCC6L2, SMAD2, CRYBG3, PHC3, ATF7IP, ZNF675, ASH1L, NRDE2, KIAA0825, KCNV1, ELK4,
ZNF347, AGO3, ZNF451, MDM4, MKLN1, ADAM32, CCDC171, AK9, BRWD3, PPIP5K2, CTD-2554C21.2, ZNF480, KMT2C, MPV17L, PHF20L1, DICER1, ZNF549, AVL9, B4GALNT2, UBR3, RP11-646I6.3, ZNF814, HERC1, ZNF780A, GOLGB1,
ZNF471, ANKRD26, NF1, MLH3, LYST, ZNF555, APLF, ALG11, CCDC30, ZNF431, RP11-9J18.1, RP11-386I23.1, TPH2, TRIP11, FMO5, PIK3C2A, VPS13B, CFAP69, TRAF6, USP45, ICE1, MYCBP2, EYS, TYW5, CCDC169,
TIGD1, USP34, SLFN12L, ZNF208, QTRT2, GIGYF2, HOOK3, CLOCK, ZNF621, RP11-484L7.2, PLEKHA5, ZNF417, DDX6, STK3, FCRL5, LRIG2, QSER1, BIRC6, ALPK1, ZNF236, MTAP, LPP, AKAP11, CTD-2245F17.3, SPEF2,
TMED8, POTEC, TMEM161B, ZNF486, ERVW-1, EPPIN, MAK, ZNF644, PFN1P2, NSD3, SLC60A2, RP11-536C10.3, PLEKHM3, FRYL, TCAF2, ANKRD36B, EDRF1, ZNF407, EFHC1, FBXO15, IGFL4, RBMS3, GLB1L3, ZNF470, DZIP3,
ZNF484, RP11-749H20.3, ZSCAN30, XRCC2, ZNF667, DLEU1, TRPM7, PGBD2, SRFBP1, ARHGAP5, EPC1, MPHOSPH9, TULP4, SERPINA10, CCDC90B, PCNX1, SRD5A1, ZNF773, N4BP2, LATS1, SBF2, MBD5, ACSM2A, CFL1P1, EFCAB5,
ZNF136, PCBD2, SLC30A4, KIAA0586, UBR5, RAD9B, GOLGA4, ZDBF2, ATM, BRD10, ASB4, GALR1, SLC22A25, ZNF595, JMJD1C, DIAPH2, CHD6, MTPAP, RANBP2, ZBED6, SCAPER, FBXL2, AKR1B15, NOTCH2NLA, CSMD3,
VCPIP1, CHP2, TSPAN19, WDFY3, TRIP12, RBM12B, WHAMMP3, TSEN2, UBN2, OTULIN, APC, RABGAP1L, TMEM106B, PIKFYVE, MIA3, CCDC148, KMT2A, ZNF442, RP11-15J10.8, VPS13D, KIF1B, SCLT1, TET1, ZNF283, CYB5R4,
RP11-454F8.2, GADL1, NFAT5, CENPC, ZNF107, SPATA6L, TPR, RP11-274B21.1, TET2, ACSM2B, ZNF674, PHACTR2, ZNF529, ZNF552, ZNF800, NIPBL, ZNF507, DMD, CCSER1, ZC3H6, ZEB2, RP11-453N18.1, LHFPL5, RALGAPA1, ATG2B,
RP11-124L9.2, SPICE1, CCDC144A, GAB1, ZNF562, ZNF225, BTBD7, GPR155, PPP6R3, RSF1, REL, FANCM, ZNF106, NIN, MYLK3, ZNF701, SYNRG, ZNF233, CNOT4, AP000769.1, EFCAB6, NOPCHAP1, ATRX, RP1-76C18.1, REST

Transcription factor: ZNF708 (zinc finger protein 708)
